# increased esophageal papilloma incidence

Organism: Mus musculus
Source: Mouse Genome Informatics, Mammalian Phenotype annotations of single-gene genotypes

higher than normal incidence of a benign epithelial tumor consisting of villous or arborescent outgrowths of fibrovascular stroma of the esophagus

Genes whose perturbation gives this phenotype (3):
- Atp2c1 (ATPase, Ca++-sequestering): Atp2c1<tm1Ges>/Atp2c1<+> PMID:17597066
- Kit (Kit proto-oncogene receptor tyrosine kinase): Kit<W>/Kit<W-v> PMID:7000343
- Atp2a2 (ATPase, Ca++ transporting, cardiac muscle, slow twitch 2): Atp2a2<tm1Ges>/Atp2a2<+> PMID:11389134

Identifier: MP:0003277
Synonyms: increased oesophageal papilloma incidence
Parent terms: is a abnormal esophagus morphology; is a increased papilloma incidence; is a increased alimentary system tumor incidence
